Organism: Homo sapiens
Source: Harmonizome dataset PFOCR Pathway Figure Associations 2024
Set type: pathway
Association: protein-pathway associations extracted from figures in published literature
Measurement: association by literature curation

Genes (8):
CASP10, FADD, ITCH, SP3, TNF, TRADD, TRAF2, TRAF3

Set: PMC10882078__F7
TNF signaling pathway in atherosclerosis-related and non-related to CKD (Pathway Figure Optical Character Recognition, )
Study: PMC10882078
Link: https://pfocr.wikipathways.org/figures/PMC10882078__F7.html
